Wnt signaling, the planar cell polarity pathway
Rattus norvegicus, Rat Genome Database Pathway Ontology annotations

The planar cell polarity (PCP) Wnt signaling pathway plays an essential role in morphogenesis through the regulation of tissues patterning.

Identifier: PW:0000200
Parent terms: is a Wnt signaling, non-canonical pathway
Evidence codes: IMP mutant phenotype; ISO sequence orthology

Genes annotated directly (14):
- Celsr1 (cadherin, EGF LAG seven-pass G-type receptor 1): ISO PMID:17226800
- Daam1 (dishevelled associated activator of morphogenesis 1): ISO PMID:17226800
- Dvl1 (dishevelled segment polarity protein 1): ISO PMID:15608632
- Dvl2 (dishevelled segment polarity protein 2): ISO PMID:17226800
- Fzd3 (frizzled class receptor 3): ISO PMID:17226800
- Fzd6 (frizzled class receptor 6): ISO PMID:17226800
- Prickle1 (prickle planar cell polarity protein 1): ISO PMID:17226800
- Prickle2 (prickle planar cell polarity protein 2): ISO PMID:17226800
- Ptk7 (protein tyrosine kinase 7): ISO PMID:17226800
- Rac1 (Rac family small GTPase 1): ISO PMID:15608632
- Rhoa (ras homolog family member A): ISO PMID:15637299
- Scrib (scribble planar cell polarity protein): ISO PMID:17226800
- Vangl2 (VANGL planar cell polarity protein 2): ISO PMID:17226800
- Wnt7b (Wnt family member 7B): IMP PMID:18177422; ISO PMID:15608632
